Set: synaptic vesicle recycling (GO:0036465)
Species: Drosophila melanogaster
Database: FlyEnrichr library GO Biological Process GeneRIF
Set type: genes linked to the term through PubMed papers that mention both

Genes (11):
- Git (G protein-coupled receptor kinase interacting ArfGAP)
- spz3 (spatzle 3)
- cpx (complexin)
- Rab11 (Rab11)
- Chc (Clathrin heavy chain)
- 192347
- Rab4 (Rab4)
- shi (shibire)
- MAN1 (MAN1)
- BicD (Bicaudal D)
- CenG1A (Centaurin gamma 1A)
